Organism: Danio rerio
Source: Alliance of Genome Resources disease annotations
Evidence codes: IEA electronic annotation

Associated genes (2):
- capn3a (calpain 3a, (p94)): implicated via orthology, IEA based on CAPN3 (Hsa)
- capn3b (calpain 3b): implicated via orthology, IEA based on CAPN3 (Hsa)

Further genes annotated to more specific terms (20):
lmnl3, dnajb1b, msi1b, msi2a, lmna, dnajb4, dnajb6b, lmnb2, dnajb6a, tnpo3, hnrnpdl, hnrnpaba, lmnb1, dnajb13, dnajb2, myot, cav3, msi2b, dnajb5, dnajb1a

Disease: autosomal dominant limb-girdle muscular dystrophy
A limb-girdle muscular dystrophy that has material basis in autosomal dominant inheritance.
Identifier: DOID:0110273
Parent terms: is a autosomal dominant disease; is a limb-girdle muscular dystrophy
Child terms with annotated genes: rippling muscle disease 2 (1); autosomal dominant Emery-Dreifuss muscular dystrophy 2 (4); myofibrillar myopathy 3 (1); autosomal dominant limb-girdle muscular dystrophy type 2 (1); autosomal dominant limb-girdle muscular dystrophy type 1 (8); autosomal dominant limb-girdle muscular dystrophy type 3 (5)
